SSFA2
Homo sapiens, miEAA, NPInter precursor

microRNAs (3):
- hsa-mir-98
- hsa-mir-196a-2
- hsa-mir-150
